Organism: Caenorhabditis elegans
Source: Alliance of Genome Resources curated wild-type expression

Genes expressed here (5):
- egl-18 (Putative transcription factor egl-18): (Nematoda Life Stage, in situ reporter) PMID:11532911
- elt-6 (Transcription factor elt-6): (Nematoda Life Stage, in situ reporter) PMID:11532911
- hlh-2 (Helix-loop-helix protein hlh-2): (Nematoda Life Stage, immunohistochemistry) PMID:9187144
- pes-1 (Forkhead box protein pes-1): (Nematoda Life Stage, in situ reporter) PMID:8162851
- ten-1 (EGF-like domain-containing protein;Teneurin-1;Tox-GHH domain-containing protein): (Nematoda Life Stage, in situ reporter) PMID:15936327

Structure: ABprpapp
embryonic cell
Identifier: WBbt:0005852
Parent terms: is a embryonic cell
